Organism: Homo sapiens
Source: Gene Ontology annotations
Aspect: molecular function
Evidence codes: IBA biological aspect of ancestor; IDA direct assay; IEA electronic annotation; TAS traceable author statement

Genes annotated directly (2):
- NUDT14 (nudix hydrolase 14): enables, IDA (has input UDP-alpha-D-glucose(2-)) PMID:12429023; TAS; IBA; IEA
- NUDT22 (nudix hydrolase 22): enables, IDA (has input UDP-alpha-D-glucose(2-); has input UDP-alpha-D-galactose(2-)) PMID:29413322

GO term: UDP-sugar diphosphatase activity
Catalysis of the reaction: UDP-sugar + H2O = UMP + sugar 1-phosphate.
Identifier: GO:0008768
Parent terms: is a pyrophosphatase activity
